Organism: Homo sapiens
Source: Enrichr library Virus-Host PPI P-HIPSTer 2020
Set type: human proteins that interact, or are predicted to interact, with a virus or viral protein
Resource: http://phipster.org/

Genes (26):
AFG2B, ARHGEF4, ATAD3A, ATP5F1B, BCS1L, BRCA1, FIGNL1, GRB2, KATNAL1, KATNAL2, PKM, PSMC1, PSMC4, PSMC5, PSMC6, SIRT1, SPG7, SRC, STAT1, STAT3, TAP2, TERF1, TERF2, TK1, VCP,
YME1L1

Gene list: Human rhinovirus A71 2C
